Set: MP_LACRIMAL_GLAND_INFLAMMATION
Species: Mus musculus
Database: MSigDB 2026.2.Mm, Mammalian Phenotype Ontology
Description: local accumulation of fluid, plasma proteins, and leukocytes in the glands that secrete tears
Exact source: MP:0008880

Members (17):
Aire, Ccl21a, Ccnt1, Ccr7, Cyp19a1, Fas, Id3, Il2, Il2ra, Il4, Map3k14, Nfkbiz, Tgfb1, Thbs1, Traf3ip2, Trex1, Xcl1
